Organism: Homo sapiens
Source: Probes & Drugs

Targets (5):
- GSK3A (glycogen synthase kinase 3 alpha): biochemical pActivity 4.2
- MITF (melanocyte inducing transcription factor): cellular pActivity 4.72
- FFP: biochemical pActivity 4.4
- RORC (RAR related orphan receptor C): biochemical pActivity 4.53
- GSK3B (glycogen synthase kinase 3 beta): biochemical pActivity 5.64

Compound: PD233184
